Organism: Homo sapiens
Source: Enrichr library Rare Diseases AutoRIF ARCHS4 Predictions
Set type: genes associated with a disease
Resource: https://amp.pharm.mssm.edu/geneshot/

Genes (200):
ADPRHL1, MYL3, GPD1L, SORBS2, TACC2, PLXNA4, FBXO40, KLHL31, FITM1, KLHL41, SGCG, RLBP1, TRDN, MYBPC1, PPP1R12B, SLC25A4, ADGRA2, MAP4, CFL2, IMPG1, MYO18B, AC013461.1, SVIL, TIMP2, RCVRN,
PTP4A3, CHRM2, TBX20, PODN, DKK3, MYL1, SCN5A, FHOD3, RHOQ, RYR2, CACNA1C, CACNA2D1, ADCY5, FBXO32, XIRP1, CLIC5, PLN, KIF13A, PPP2R3A, PLPP7, TPM2, SLN, SLC8A1, MYL4, LRRC14B,
CAP2, TRIM54, SNTA1, MYH7, COX6A2, JCAD, CTNNA3, PYGM, PDLIM5, CMYA5, PTPN21, MLIP, POPDC2, SRL, CTIF, MXRA7, ZBTB47, JPH2, ISLR, SYNPO, SYPL2, RPL7P3, SYNM, CORIN, ATP2B4,
TMOD1, TNNI3K, SMTNL2, MYZAP, HHATL, MYL7, LRRC2, RPL3L, MYOM3, ITGB1BP2, MXRA8, LRRC10, RBFOX2, SPEG, LMOD2, PDE4DIP, PGAM2, ZCCHC24, XIRP2, CASQ1, NPY6RP, LIMS2, POPDC1, MYOM1, DES,
MYL9, RGS5, PDLIM3, HRC, TTN, MYH6, LAMA2, NEK7, PALM2AKAP2, SYNPO2L, MEF2A, MYOZ1, BMPR2, CSRP3, RPS6KA2, HSPB7, MYOM2, C10orf71, MRAS, SMCO1, TXLNB, KLHL38, LDB3, PI16, OBSCN,
CASQ2, SMPX, NEXN, SPHKAP, TECRL, HSPB3, CKM, SHISA4, TNNC1, MYOCD, OPTN, ZBTB18, HSPB6, CDH13, CAVIN4, EFEMP2, TNNC2, CKMT2, PDGFRB, AKAP6, ASB2, STYXL2, NRAP, RP11-415I12.2, MYOZ2,
RBM24, LRRC39, SH3BGR, MYPN, FYCO1, ABLIM1, LMO7, TCAP, HSPB2, KIF26B, TBX5, ZYG11B, ALPK2, TNNI2, ALPK3, GNAT1, PEBP4, CORO6, TPM1, ACTN2, MYO18A, FABP3, APOBEC2, UBR3, SLIT3,
FHL2, ANK2, MB, UNC45B, ENO3, SAMD4A, HSPB2-C11orf52, PPP1R3A, MYOT, CH17-472G23.4, TNNT3, FHL1, FRY, PLCL1, SGCA, NEBL, MYBPC3, PALLD, PERM1, TNNI1, HSPB8, PPP1R3C, ATP2A2, TNNT2, SLC41A1

Set: Right ventricle hypoplasia
